MP:0002608 increased hematocrit
Mus musculus, Enrichr library MGI Mammalian Phenotype 2017

Set type: genes associated with a phenotype

Genes (63):
- Abca6 (ATP-binding cassette, sub-family A member 6)
- Angel1 (angel homolog 1)
- Appl2 (adaptor protein, phosphotyrosine interaction, PH domain and leucine zipper containing 2)
- Aqp2 (aquaporin 2)
- ARF2P
- Asb10 (ankyrin repeat and SOCS box-containing 10)
- Bbs5 (Bardet-Biedl syndrome 5)
- Bsnd (barttin CLCNK type accessory beta subunit)
- Casr (calcium-sensing receptor)
- Cdc50b (cell division cycle 50 P4-ATPase accessory subunit B)
- Cfb (complement factor B)
- Chn1 (chimerin 1)
- Cldn7 (claudin 7)
- Clec10a (C-type lectin domain family 10, member A)
- Cog2 (component of oligomeric golgi complex 2)
- Cyb561 (cytochrome b-561)
- Dctn5 (dynactin 5)
- Dkk3 (dickkopf WNT signaling pathway inhibitor 3)
- Dock10 (dedicator of cytokinesis 10)
- Edn2 (endothelin 2)
- Egln1 (egl-9 family hypoxia-inducible factor 1)
- Epas1 (endothelial PAS domain protein 1)
- Epgn (epithelial mitogen)
- Epor (erythropoietin receptor)
- Fes (Fes proto-oncogene, tyrosine kinase)
- Gpr183 (G protein-coupled receptor 183)
- Hbb (hemoglobin beta chain complex)
- Hjv (hemojuvelin BMP co-receptor)
- Hmgb3 (high mobility group box 3)
- Il24 (interleukin 24)
- Itgb5 (integrin beta 5)
- Jak2 (Janus kinase 2)
- KCNE1B
- Kcnj1 (potassium inwardly-rectifying channel, subfamily J, member 1)
- Kcnn4 (potassium intermediate/small conductance calcium-activated channel, subfamily N, member 4)
- Kit (Kit proto-oncogene receptor tyrosine kinase)
- Lcn2 (lipocalin 2)
- Lepr (leptin receptor)
- Mapk10 (mitogen-activated protein kinase 10)
- Mb (myoglobin)
- Myh1 (myosin, heavy polypeptide 1, skeletal muscle, adult)
- Npr3 (natriuretic peptide receptor 3)
- Nr1h3 (nuclear receptor subfamily 1, group H, member 3)
- Nr3c2 (nuclear receptor subfamily 3, group C, member 2)
- Pacsin3 (protein kinase C and casein kinase substrate in neurons 3)
- Pik3c2a (phosphatidylinositol-4-phosphate 3-kinase catalytic subunit type 2 alpha)
- Pkp4 (plakophilin 4)
- Rad18 (RAD18 E3 ubiquitin protein ligase)
- Rad21l (RAD21-like (S. pombe))
- Rxfp2 (relaxin/insulin-like family peptide receptor 2)
- Slc12a1 (solute carrier family 12, member 1)
- Slc40a1 (solute carrier family 40 (iron-regulated transporter), member 1)
- Snx5 (sorting nexin 5)
- Sytl1 (synaptotagmin-like 1)
- Tbc1d4 (TBC1 domain family, member 4)
- Timp3 (tissue inhibitor of metalloproteinase 3)
- Tmpo (thymopoietin)
- Tppp (tubulin polymerization promoting protein)
- Trpc2 (transient receptor potential cation channel, subfamily C, member 2)
- Unc45a (unc-45 myosin chaperone A)
- Vhl (von Hippel-Lindau tumor suppressor)
- Ydjc (YdjC homolog (bacterial))
- Zfp760 (zinc finger protein 760)
